# TMLHE

Organism: Homo sapiens
Source: miEAA, NPInter mature

microRNAs (14):
- hsa-miR-1265
- hsa-miR-548l
- hsa-miR-514b-3p
- hsa-miR-125a-3p
- hsa-miR-4308
- hsa-miR-765
- hsa-miR-2114-3p
- hsa-miR-125b-1-3p
- hsa-miR-513c-5p
- hsa-miR-4319
- hsa-miR-4324
- hsa-miR-331-3p
- hsa-miR-3169
- hsa-miR-3135a
